# PMC8438179-DataSheet2.xlsx-TSA Down NeuroCoV Vs IIH DCMeta-Unnamed 1

Organism: Homo sapiens
Source: Enrichr library Rummagene signatures
Set type: gene sets mined from supplementary tables of open-access papers
Resource: https://rummagene.com/

Labelled down (58):
- ADNP (activity dependent neuroprotector homeobox)
- ALOX5 (arachidonate 5-lipoxygenase)
- ATP10D (ATPase phospholipid transporting 10D (putative))
- CALM1 (calmodulin 1)
- CAPN2 (calpain 2)
- CITED2 (Cbp/p300 interacting transactivator with ED-rich tail 2)
- CREG1 (cellular repressor of E1A stimulated genes 1)
- CSRP1 (cysteine and glycine rich protein 1)
- DEAF1 (DEAF1 transcription factor)
- DPYD (dihydropyrimidine dehydrogenase)
- GALNT7 (polypeptide N-acetylgalactosaminyltransferase 7)
- GAS6 (growth arrest specific 6)
- GM2A (ganglioside GM2 activator)
- GNAI2 (G protein subunit alpha i2)
- GSN (gelsolin)
- GSTO1 (glutathione S-transferase omega 1)
- HBB (hemoglobin subunit beta)
- HBD (hemoglobin subunit delta)
- HNMT (histamine N-methyltransferase)
- IER5 (immediate early response 5)
- IGFBP7 (insulin like growth factor binding protein 7)
- IMPA2 (inositol monophosphatase 2)
- IRAK1 (interleukin 1 receptor associated kinase 1)
- KLF9 (KLF transcription factor 9)
- MAN1A1 (mannosidase alpha class 1A member 1)
- MGST3 (microsomal glutathione S-transferase 3)
- NAGK (N-acetylglucosamine kinase)
- NBN (nibrin)
- NDUFV1 (NADH:ubiquinone oxidoreductase core subunit V1)
- NETO2 (neuropilin and tolloid like 2)
- NFKB1 (nuclear factor kappa B subunit 1)
- NFKBIA (NFKB inhibitor alpha)
- NRIP1 (nuclear receptor interacting protein 1)
- NSMAF (neutral sphingomyelinase activation associated factor)
- PARVB (parvin beta)
- PHKG2 (phosphorylase kinase catalytic subunit gamma 2)
- PLA2G15 (phospholipase A2 group XV)
- POP5 (POP5 ribonuclease P/MRP subunit)
- PRKACA (protein kinase cAMP-activated catalytic subunit alpha)
- QKI (QKI, KH domain containing RNA binding)
- RAB11FIP1 (RAB11 family interacting protein 1)
- RGS2 (regulator of G protein signaling 2)
- S100A10 (S100 calcium binding protein A10)
- SH3GLB2 (SH3 domain containing GRB2 like, endophilin B2)
- SLC46A3 (solute carrier family 46 member 3)
- SNX10 (sorting nexin 10)
- SPINT2 (serine peptidase inhibitor, Kunitz type 2)
- SPTAN1 (spectrin alpha, non-erythrocytic 1)
- SRGN (serglycin)
- SRSF5 (serine and arginine rich splicing factor 5)
- STAB1 (stabilin 1)
- STAG2 (STAG2 cohesin complex component)
- SYNCRIP (synaptotagmin binding cytoplasmic RNA interacting protein)
- TMPO (thymopoietin)
- USP7 (ubiquitin specific peptidase 7)
- VCAN (versican)
- ZFP36 (ZFP36 zinc finger CCCH-type)
- ZFP36L2 (ZFP36 like 2 zinc finger CCCH-type)

Study: PMC8438179
